SPDEF (SAM pointed domain containing ETS transcription factor)
Homo sapiens, ChEA3 tissue library, fibroblast

Content: genes co-expressed with the factor in samples of this tissue

Co-expressed genes (300):
RP11-373N22.4, ELOCP30, GSTM2P1, RP11-184B22.2, AC005154.8, BMP3, KRT18P35, RP11-326I11.1, RP11-166O4.4, IRX6, RP11-170L3.4, PTPN20CP, C8orf89, ZIC4, CLEC20A, STAT4, GOLGA8UP, AC005779.2, C11orf52, CH17-260O16.1, AC069282.6, RP11-134G8.6, TESK2, AC006539.3, ZNF35,
PTP4A1P1, PDIK1L, RP4-744I24.4, MAP1LC3BP1, CTC-308K20.4, AP000619.5, RP11-212P7.1, AC016727.3, BTN3A3, ANP32CP, GEMIN2P2, CNN2P6, RPLP1P13, ZFP2, ZNF101P1, RP11-343H5.4, CD5L, CH25H, COG3, TPCN2, RP11-15E18.5, ADCK1, CXCL17, CYP19A1, RP11-872D17.8,
RP11-78E6.1, CYP39A1, SOX4, SOCS5P5, WWOX, AL356053.1, FTH1P22, PES1P2, CIMAP3, POLR2MP1, SLC17A4, ZBTB43, BUB3P1, SLC25A36, AANAT, ALDH8A1, PHF10, B3GAT3P1, PARG, NCOA2, CNTN3, RSL24D1P4, ANGPTL7, DRAM2, RNF182,
AK8, SP3, TRIM45, TP53INP1, FSTL4, OR7A5, MPEG1, LRRC49, LIPC, TBC1D3L, PHYH, RP11-793H13.10, RP11-692C23.1, INTS4P1, TRERF1, MANSC4, TMTC2, MGAT4EP, TIGIT, PPIP5K1, ADAM28, RP4-614O4.11, C1QTNF9, PHF13, RP11-6L6.2,
RP11-228M15.1, DAAM1, TINF2, MSANTD4, GNGT1, THOC6, RP11-429P3.2, UBE2D3P4, ARMH1, FAUP2, CCDC102B, GUSBP4, CCDC13, ASLP1, PHACTR3, DDX59, RAB39A, ALDH3A2, RP5-1158E12.2, SSX13P, CMAHP, C1GALT1C1L, FBLN7, NGLY1, RP11-33B1.1,
TEF, PTGES3P2, PRAMEF1, KRABD2, FRG1DP, XKR6, HIGD1AP16, PCDHB2, FCMR, ARB2A, MTM1, VPS72, ASB14, MATN1, RP11-224P11.1, AL021546.6, ACTN4P2, ZBED5, UPRT, RP11-343B22.2, CLDN23, MTARC2, ZNF133, RSPH1, TMEM38B,
PTPN20, CTD-3105H18.18, SPTA1, CD8A, EIF4BP1, TRMT5, RCOR3, EEPD1, FAS, ZNF202, ZNF141, NUTM2A, BTBD8, CPSF4, GCOM1, SMIM35, PIGA, TVP23BP2, STAG3L1, RP1-130G2.1, PRKRA, NAPG, CEP350, NFKB1, PTPN13,
DUXAP9, NEMP2, YWHAQP6, EOLA1, RP11-16E23.4, DHX34, HERC2P2, RSPRY1, ERCC6L2, CPNE8, UBE2V1P2, HERC2P7, PINX1, GOT2P3, GLDN, TYW1, SEC14L5, LYL1, PKMP3, PIP5K1B, NCR3, LRRC7, HSP90AB4P, ATG7, TLR9,
FKBP1B, HAUS6P1, IL17F, RSRC2, ABCC11, RAP1BP3, AFTPH, CFL1P1, SKAP1, KIAA1143, NAF1, RP11-120B7.1, RPS4XP5, OARD1, SGPP2, RP11-102M11.1, RASAL2, RP11-15B24.5, BIK, SMU1, RP11-529J17.3, TGM5, IGLV9-49, CH507-9B2.1, TRAK1,
RP11-157L3.11, RP11-646I19.1, LCN12, PMS2P4, LLNLF-173C4.1, GARS1P1, ACADM, PPP2R3C, CX3CR1, RP11-497H16.7, DDN, MTCO3P21, OR5S1P, KCNJ13, TBC1D5, SLC15A2, CLCN3, RP1-303A1.1, STAG3L4, ING3, ICOSLG, RP1-190J20.2, MAGEE1, SLC71A3P, NLRP9,
ITGAM, CFAP300, SDHAF4, TG, RP11-113K21.3, GSTT2, CYLC2, CYP4V2, ZFYVE16, SALL4P6, DGLUCY, SETD4, FAR2P2, LDHC, GSTT1, NUTM2D, ZNF510, H4C15, HMGB1P3, AOX2P, C20orf202, CEP19, RP11-292B8.2, OSM, OR4F13P,
P2RY8, AC007238.1, EIF4A2P3, IRAK1BP1, STAC, PLA2R1, RPL32P29, NLRP11, ALG12, SCGB2A2, RP11-123C21.2, ILDR2, RPL31P57, PLG, GAR1, LETMD1, GMPPB, ASB4, HEMGN, ABCB10, MOAP1, KNOP1P5, NPAT, TREX1, SLC18A1
